Pteropus dasymallus: curated Gene Ontology annotations
Source: UniProt-GOA
Evidence codes: ISS sequence or structural similarity

mitochondrial inner membrane (cellular component, GO:0005743)
- MT-CYB (Cytochrome b): located in, ISS
- MT-ND4L (NADH-ubiquinone oxidoreductase chain 4L): located in, ISS
- MT-ND6 (NADH-ubiquinone oxidoreductase chain 6): located in, ISS

respiratory chain complex I (cellular component, GO:0045271)
- MT-ND4L: part of, ISS

mitochondrial electron transport, NADH to ubiquinone (biological process, GO:0006120)
- MT-ND6: involved in, ISS

mitochondrial respiratory chain complex I assembly (biological process, GO:0032981)
- MT-ND6: involved in, ISS

NADH dehydrogenase (ubiquinone) activity (molecular function, GO:0008137)
- MT-ND4L: enables, ISS
- MT-ND6: enables, ISS
